Organism: Mus musculus
Source: miEAA, GO Annotations indirect mature

microRNAs (17):
- mmu-miR-466l-5p
- mmu-miR-466j
- mmu-miR-31-5p
- mmu-miR-210-3p
- mmu-miR-340-5p
- mmu-miR-466n-5p
- mmu-let-7b-5p
- mmu-miR-136-5p
- mmu-miR-3065-5p
- mmu-miR-17-5p
- mmu-miR-466k
- mmu-miR-466d-5p
- mmu-miR-466m-5p
- mmu-miR-466h-5p
- mmu-miR-466f
- mmu-miR-669m-5p
- mmu-miR-466i-5p

microRNA set: olfactory nerve structural organization (GO:0021629)
